Organism: Homo sapiens
Source: Human Phenotype Ontology gene annotations

Genes with this phenotype in their diseases (8):
- LMNA (lamin A/C): Restrictive dermopathy (ORPHA:1662, occasional)
- SKIC3 (SKI3 subunit of superkiller complex): trichohepatoenteric syndrome 1 (OMIM:222470)
- RTL1 (retrotransposon Gag like 1): Kagami-Ogata syndrome due to maternal 14q32.2 hypermethylation (ORPHA:254534, very frequent); Kagami-Ogata syndrome due to paternal uniparental disomy of chromosome 14 (ORPHA:96334, very frequent); Kagami-Ogata syndrome due to maternal 14q32.2 microdeletion (ORPHA:254528, frequent)
- ZMPSTE24 (zinc metallopeptidase STE24): Restrictive dermopathy (ORPHA:1662, occasional)
- DLK1 (delta like non-canonical Notch ligand 1): Kagami-Ogata syndrome due to maternal 14q32.2 hypermethylation (ORPHA:254534, very frequent); Kagami-Ogata syndrome due to paternal uniparental disomy of chromosome 14 (ORPHA:96334, very frequent); Kagami-Ogata syndrome due to maternal 14q32.2 microdeletion (ORPHA:254528, frequent)
- MKS1 (MKS transition zone complex subunit 1): Meckel syndrome, type 1 (OMIM:249000)
- MEG3 (maternally expressed 3): Kagami-Ogata syndrome due to maternal 14q32.2 hypermethylation (ORPHA:254534, very frequent); Kagami-Ogata syndrome due to paternal uniparental disomy of chromosome 14 (ORPHA:96334, very frequent); Kagami-Ogata syndrome due to maternal 14q32.2 microdeletion (ORPHA:254528, frequent)
- LBR (lamin B receptor): Greenberg dysplasia (OMIM:215140, 1/3)

Phenotype: Large placenta
Increased size of the placenta.
Identifier: HP:0006267
Synonyms: Placental enlargement
Parent terms: is a Abnormal placental size
Child terms with annotated genes: Hydropic placenta (1)
